ZNF600 (zinc finger protein 600)
Homo sapiens, ChEA3 tissue library, upper GI

Content: genes co-expressed with the factor in samples of this tissue

Co-expressed genes (300):
MRPL35P2, RP11-259P15.1, RPSAP41, LILRA1, RP11-266K4.1, ANKRD18B, FAM86KP, ZNF727, PABPC4, CCDC196, ANKRD20A2P, SASH3, RP11-407P15.1, HSPD1P1, SRA1, LRRC38, HMGN2P15, ORAI3, RPS24P8, IL9R, FAR2P4, TTC36, RP11-250H24.2, OGFOD2, CASP1,
SPDYE2, RPL23AP87, PCBP2, RP11-686G8.1, LAP3, CHMP4A, RP11-1305N21.3, SNX18P3, ADAD2, TMEM102, PAX9, FTH1P16, S100A1, AC098826.5, RELT, SMG1P6, SMPDL3B, FAM25G, FCRL3, PARG, RP11-343C2.9, CYP4F29P, RAB44, OPLAH, OVCA2,
HNRNPA1P33, MALL, RP11-184J23.2, GABRP, RTP1, FCGR1A, RPL23AP64, DEFB109A, RP11-77K12.5, RP11-146B14.1, GS1-259H13.13, AP000304.12, PDPK2P, IL9RP3, CSNK1A1, ACSM5P1, FDPSP7, HCG22, NCKAP1L, OGFRL1, RP11-508N22.9, SLX1A, CCM2L, CD48, RP11-274B21.2,
RP11-104G3.2, ULK4P2, FMO2, ZBTB32, KCTD11, TMEM61, ADPRHL1, H1-12P, AC130709.1, CYP4F2, RP11-490G8.1, RP11-23J9.7, METTL21EP, MAL2, XX-FW81066F1.2, UGT2B4, NBEAP3, RP3-465N24.5, RP11-402G3.3, C3orf86P, MUC22, RP11-496H1.1, LIAT1, ZBTB45P1, RAET1L,
KIAA0040, NDUFV2P1, RP11-27I1.4, AC092835.2, BMS1P3, RP11-303G3.6, CTD-2313N18.7, SPDYE18, ALDH3B2, CALML3, CALHM6, AC027682.1, FTCDNL1, MRPL35P3, HCAR2, GPR78, HPD, PRSS51, ANKRD20A17P, FAM25BP, RP11-495P10.10, LDC1P, CTB-161M19.2, CATSPERZ, MT1X,
RP11-553K23.2, CYP4F25P, KRT37, SPINK7, SNX18P26, LMO7DN, RP11-141C7.5, TUBA3D, BP-2171C21.2, AC003958.1, KRT41P, UBE2L2, OR2C3, RP11-236F9.2, RP11-84A14.6, RP11-274B21.13, CLDN34, SAA4, PDZK1P1, RP11-369J21.13, AC096579.13, OR5BK1P, NRN1L, ENPP7P4, AGAP13P,
UBE2L4, RP11-885B4.2, BMS1P21, MED28P7, CTC-250P20.2, C3orf85, RP11-73B2.6, DUXAP8, AQP2, GAPDHS, RP11-392E22.5, AL450992.6, RP11-403I13.9, KRTAP5-2, IGHGP, PPP1R2P1, RP11-69H7.2, SAA2-SAA4, XXBAC-BPG181B23.6, FAM25A, TRIM17, CTD-2285G11.1, IFNWP19, DPPA2P4, FAM91A3P,
RNF2P1, RP11-403F21.4, RP11-23J9.6, XXBAC-BPG32J3.20, KRT18P7, CH17-478G19.2, CTD-2547E10.6, ANTXRLP1, WHR1B, AC007272.3, ACOT6, IQANK1, SPTLC1P1, CYP2G1P, PGBD4P3, RP5-1173I20.1, GPR79P, CYP4A26P, RP11-1036E20.7, TRGV1, PPP1R2, HHATL, DDIT4L, MYOT, IGHE,
PCBP2P1, TSSK1B, SIGLEC22P, AC010547.9, DEFB109B, RP11-96A1.4, RP11-15B24.3, GCSHP3, AP002884.2, RP11-1221G12.2, AP005242.1, OR7E28P, TRBV27, RP11-404P21.9, RP11-262H14.11, LDHAL6B, TUBA3E, RP11-55J15.2, RPL23AP1, AC131097.4, PARP4P3, SFTA3, RBMY2BP, MT1DP, BMS1P7,
GRIFIN, NUP210P3, TRGV2, NBPF5P, ANTXRL, TSSK2, IFITM4P, SYT14P1, RP11-58C22.1, SSUH2, CTD-2575K13.6, NT5C1B, AC114737.3, IGKJ2, IGKJ1, RP3-511B24.5, C5orf67, RP11-403P17.5, RP11-192N10.2, RP11-702H23.2, RP11-119F19.4, CAPN3, CDRT15, CICP4, RP11-690I21.3,
RBBP4P2, TMSB4XP6, AF011889.5, CACNA1S, AC093724.2, RP11-645C24.4, AC010642.2, AC018804.6, RP11-193F5.4, CDRT15P1, IMPA1P1, OR6E1P, ADAM21, REG3G, AC073464.7, NBPF7P, AC068279.3, RP11-403I13.4, TPBGL, MRPS6P2, RBMY2CP, RBMY2DP, NLRP3P1, MYLK4, LGALS9B,
AC004381.8, RP11-848G14.2, AC007389.1, HAPSTR1, OR6F1, ZBTB45, RNY4P13, OR1H1P, RP13-210D15.4, AC144568.4, RP11-100G15.12, RNASE7, FAM238A, PKD1L3, CSPG4P5, ALG10, RP11-231I13.2, OR52V1P, OR5BT1P, RP11-402G3.5, IGKJ4, OOSP1, SLC50A1, UMOD, CSNK1G1
